Organism: Mus musculus
Source: Gene Ontology annotations
Aspect: molecular function
Evidence codes: IBA biological aspect of ancestor; IDA direct assay; IEA electronic annotation; ISO sequence orthology; ISS sequence or structural similarity

Genes annotated directly (2):
- Hao1: enables, IDA PMID:4818266; IEA; ISS; ISO
- Hao2: enables, IEA; IBA; ISO

GO term: (S)-2-hydroxy-acid oxidase activity
Catalysis of the reaction: (S)-2-hydroxy-acid + O2 = 2-oxo acid + H2O2.
Identifier: GO:0003973
Parent terms: is a oxidoreductase activity, acting on the CH-OH group of donors, oxygen as acceptor
